mitotic spindle pole
Mus musculus, miEAA, miRPathDB GO Cellular component mature

microRNAs (2):
- mmu-miR-1932
- mmu-miR-450a-5p
